GO term: negative regulation of cytokinesis
Species: Danio rerio
Database: Gene Ontology annotations
Description: Any process that stops, prevents, or reduces the frequency, rate or extent of the division of the cytoplasm of a cell, and its separation into two daughter cells.
Identifier: GO:0032466
Synonyms: down regulation of cytokinesis; down-regulation of cytokinesis; downregulation of cytokinesis
Parent terms: is a negative regulation of cell cycle process; is a regulation of cytokinesis; is a negative regulation of cell division
Regulates: negatively regulates cytokinesis
Aspect: biological process
Evidence codes: ISS sequence or structural similarity

Genes annotated directly: involved in, ISS (4):
aurkb chmp4bb e2f7 e2f8
